# MAPKAPK3 (MAPK activated protein kinase 3)

Organism: Homo sapiens
Source: KEA3, mentha library
Content: binding partners from mentha

Interacting proteins (42):
APP ATF1 AURKA BECN1 BMI1 BRAF BUB1 CDH1 CDKN2A COPS6 DCC DLC1 EGFR EZH2 FBXW7 HSPB1 IGHM MAPK11 MAPK13 MAPK14 MEF2A NEDD4 NEDD4L NRAS PDGFRL
PHC2 PKM PTPDC1 PTPN5 PTPN7 PTPRR RAB2A RB1 RCSD1 RNF2 SMS SRC SRPK2 STK11 SUMO3 TCF3 THAP12
